# acyl binding

Organism: Sus scrofa
Source: Gene Ontology annotations
Aspect: molecular function
Evidence codes: IBA biological aspect of ancestor

Binding to an acyl group, any group formally derived by removal of the hydroxyl group from the acid function of a carboxylic acid.

Genes annotated directly (1):
- NDUFAB1 (NADH:ubiquinone oxidoreductase subunit AB1): enables, IBA

Identifier: GO:0000035
Parent terms: is a small molecule binding
